Organism: Caenorhabditis elegans
Source: WormEnrichr library GO Biological Process GeneRIF
Set type: genes linked to the term through PubMed papers that mention both

Genes (12):
nhr-67, hlh-17, lin-42, lin-12, fozi-1, hda-1, chk-1, hif-1, sel-7, daz-1, let-418, lag-1

Gene set: regulation of cell morphogenesis involved in differentiation (GO:0010769)
